MYOD1 (myogenic differentiation 1)
Homo sapiens, ChEA3 tissue library, retina

Content: genes co-expressed with the factor in samples of this tissue

Co-expressed genes (300):
ATP6V1G3, RP11-343C2.9, MXD4, AP003419.11, PCDHGB7, RP11-651P23.4, RP11-295K3.1, DENND10P1, ANKRD63, ARSH, HSPB1P1, RP11-402P6.15, ACOT2, RP11-305M3.2, DOK1, FTH1P15, RP11-101E3.5, RP11-761N21.2, ZBTB42, POLRMTP1, TGFB1, AC234582.2, LIMK1, GLIS1, RP11-101E5.7,
MARVELD1, ZNF890P, TTYH3, MTX1LP, FOXD1, RP11-175B9.3, ABC13-48559800H2.1, TMED10P2, RPS6KA2, PARP4P2, RPS9, CTD-2345M20.2, CFH, TMEM171, CTD-2197M16.1, CTD-2351A8.1, IGLVI-68, MTCO2P3, PRRC2CP1, RP11-350G8.4, TRAV40, UBL5P3, VN1R74P, AC013268.4, CTC-360J11.5,
CTC-360J11.6, KIR2DL5A, KRTAP19-11P, RFC5P1, RP11-395E19.4, RP11-536C10.15, RP11-726G23.8, RP11-841C19.4, RP13-34L8.8, RP5-1014O16.1, S100A7P3, UBE2V1P7, RP11-989E6.13, SKI, CTD-2583A14.9, PTRHD1, EIF3FP3, CNN2P9, DAMA-236L13.20, PML, AL031601.4, B3GNTL1P2, CHMP1AP1, CRYGGP, DEFB130A,
FGFR3P1, IGHV1OR15-2, IGHV3OR16-6, IGLJ6, IGLV3-26, IGLV3-7, KRTAP4-3, LL0YNC03-29C1.1, MED15P4, OR5BN1P, OR8K5, PRLH, PRR20FP, RP1-223D17.1, RP1-249C1.1, RP1-37N7.7, RP11-1236K1.1, RP11-134L4.2, RP11-215H18.5, RP11-29A2.1, RP11-404F10.5, RP11-407A16.8, RP11-408E5.6, RP11-485B17.3, RP11-677O4.5,
RP11-753E22.2, RP11-75A5.1, RP11-776A13.4, SNRPCP18, TRAJ61, TRMT112P7, RP4-576H24.4, AARS1P1, AB019438.66, ABC8-43014700C16.1, ABHD17AP8, AC005042.1, AC005042.3, AC006328.9, AC006445.1, AC006499.9, AC007064.22, AC007115.3, AC007322.3, AC007322.5, AC007967.2, AC008622.1, AC008641.1, AC008984.5, AC009121.1,
AC009161.1, AC009892.2, AC009947.5, AC009963.4, AC010086.5, AC010141.1, AC010141.4, AC010492.4, AC010518.2, AC010518.3, AC011380.1, AC012363.1, AC016734.1, AC018902.1, AC022210.1, AC023274.6, AC024361.1, AC026449.1, AC055866.1, AC063956.1, AC063956.2, AC069499.1, AC073130.2, AC073987.2, AC074033.1,
AC087499.8, AC096649.1, AC098784.1, AC104581.1, AC105009.1, AC114755.2, AC126407.1, AC136352.1, AF228730.5, AGPAT5P1, AL049872.1, AL135842.1, AL138751.1, AL158839.1, AL162426.1, AL356135.1, AP000457.2, AP001888.1, AP006294.2, ARL2BPP10, ARL5AP1, CDY2B, CDY8P, CH17-184J24.2, CH17-184J24.3,
CH17-184J24.4, CH17-212P11.6, CH17-212P11.8, CH17-219N22.1, CH17-220P3.1, CH17-220P3.2, CH17-220P3.3, CH17-223I5.10, CH17-223I5.7, CH507-42P11.1, CR759815.1, CR847794.1, CRIP1P4, CT476828.1, CT476828.10, CT476828.12, CT476828.13, CT476828.14, CT476828.15, CT476828.16, CT476828.17, CT476828.18, CT476828.19, CT476828.2, CT476828.23,
CT476828.24, CT476828.25, CT476828.3, CT476828.4, CT476828.6, CT476828.7, CT476828.8, CT476828.9, CT47A1, CT47A10, CT47A2, CT47A3, CT47A4, CT47A5, CT47A6, CT47A8, CT47A9, CTC-550B14.10, CTD-2057D4.2, CTD-2331H12.9, CTD-2358C21.2, CTD-2533K21.1, CTD-3216D2.4, CYP3A137P, DASS-397D15.4,
DASS-397D15.5, DAZ3, DEFB114, DNAJC19P2, DNAJC19P3, DNM1P48, DUX4L12, DUX4L21, DUXAP2, FAM90A8, GAGE12C, GAGE12D, GLUD1P5, GNG5P1, GRAMD4P5, GRAMD4P6, GS1-388B5.8, GU182338.2, GU182339.12, GU182339.6, GU182343.5, GU182347.12, GU182351.10, GU182351.11, GU182352.4,
GU182352.6, GU182354.3, GU182354.5, GU182357.5, GU182358.3, GU182360.3, GXYLT1P1, HIGD1AP2, H2AC2P, HMGB1P22, HSFY4P, HSFY6P, IGHD1-1, IGHD1-14, IGHD1-20, IGHD1-26, IGHD1-7, IGHD1OR15-1A, IGHD1OR15-1B, IGHD2-15, IGHD2-2, IGHD2-21, IGHD2-8, IGHD2OR15-2A, IGHD2OR15-2B,
IGHD3-10, IGHD3-3, IGHD3-9, IGHD3OR15-3A, IGHD3OR15-3B, IGHD4-11, IGHD4-17, IGHD4-23, IGHD4-4, IGHD4OR15-4A, IGHD4OR15-4B, IGHD5-12, IGHD5-18, IGHD5-24, IGHD5-5, IGHD5OR15-5A, IGHD5OR15-5B, IGHD6-13, IGHD6-19, IGHD6-25, IGHD6-6, IGHD7-27, IGHJ1P, IGHJ2P, IGHJ3P
